Phenotype: decreased fertilization frequency
Species: Mus musculus
Database: Mouse Genome Informatics, Mammalian Phenotype annotations of single-gene genotypes
Description: the number of secondary oocytes each penetrated by a spermatozoon followed by fusion of the male and female pronuclei are fewer than expected
Identifier: MP:0009647
Parent terms: is a impaired fertilization

Genes whose perturbation gives this phenotype (67):
- 4930590J08Rik (RIKEN cDNA 4930590J08 gene): 4930590J08Rik<em1Qsh>/4930590J08Rik<em1Qsh> PMID:36331537
- Ace (angiotensin I converting enzyme): Ace<tm1Unc>/Ace<tm1Unc> PMID:9482924
- Acrbp (proacrosin binding protein): Acrbp<tm1Tba>/Acrbp<tm1Tba> PMID:27303034
- Ahr (aryl-hydrocarbon receptor): Ahr<tm1.2Arte>/Ahr<tm1.2Arte> PMID:24174576
- Armc12 (armadillo repeat containing 12): Armc12<em1Osb>/Armc12<em1Osb> PMID:33536340
- Bcl6 (B cell leukemia/lymphoma 6): Bcl6<tm1Htno>/Bcl6<tm1Htno> PMID:11092811
- Ccdc136 (coiled-coil domain containing 136): Ccdc136<em1Smoc>/Ccdc136<em1Smoc> PMID:27076447
- Ccdc87 (coiled-coil domain containing 87): Ccdc87<tm1(KOMP)Vlcg>/Ccdc87<tm1(KOMP)Vlcg> PMID:29733332
- Cep128 (centrosomal protein 128): Cep128<em3Fzh>/Cep128<em3Fzh> PMID:35296684
- Cep78 (centrosomal protein 78): Cep78<em2Gpt>/Cep78<em2Gpt> PMID:36206347
- Cfap206 (cilia and flagella associated protein 206): Cfap206<em1Yxc>/Cfap206<em1Yxc> PMID:34255152
- Csf1 (colony stimulating factor 1 (macrophage)): Csf1<op>/Csf1<op> PMID:9002639
- Csl (citrate synthase like): Csl<tm1(KOMP)Vlcg>/Csl<tm1(KOMP)Vlcg> PMID:31857692
- Cst8 (cystatin 8 (cystatin-related epididymal spermatogenic)): Cst8<tm1Itl>/Cst8<tm1Itl> PMID:20811015
- Ct55 (cancer/testis antigen 55): Ct55<em2Xdzg>/Y PMID:36481789
- Cylc1 (cylicin, basic protein of sperm head cytoskeleton 1): Cylc1<em1Chnsr>/Y PMID:38573307
- Dkkl1 (dickkopf-like 1): Dkkl1<tm1.1Mldp>/Dkkl1<tm1.1Mldp> PMID:19596312
- Dnah1 (dynein, axonemal, heavy chain 1): Dnah1<ferf1>/Dnah1<ferf1>; Dnah1<ferf1>/Dnah1<ferf1> PMID:30734403
- Enkur (enkurin, TRPC channel interacting protein): Enkur<tm1Hmf>/Enkur<tm1Hmf> PMID:29733335
- Ephb6 (Eph receptor B6): Ephb6/Trpv6<tm1.1Mfre>/Ephb6/Trpv6<tm1.1Mfre> PMID:21540454
- Eqtn (equatorin, sperm acrosome associated): Eqtn<tm1Gar>/Eqtn<tm1Gar> PMID:24480441
- Fimp1 (fertilization influencing membrane protein 1): 4930451I11Rik<em1Nino>/4930451I11Rik<em1Nino> PMID:34982145
- Frey1 (Frey regulator of sperm-oocyte fusion 1): Frey1<tm1.1(KOMP)Vlcg>/Frey1<tm1.1(KOMP)Vlcg> PMID:35960805
- Fyn (Fyn proto-oncogene, Src family tyrosine kinase): Fyn<tm1Sor>/Fyn<tm1Sor> PMID:21918125
- Gm128 (predicted gene 128): Gm128<tm1Osb>/Gm128<tm1Osb> PMID:22621904
- Golga3 (golgin A3): Golga3<repro27>/Golga3<repro27> PMID:23495255
- Gpx4 (glutathione peroxidase 4): Gpx4<tm3Marc>/Gpx4<tm3Marc> PMID:19417079; Gpx4<tm4Marc>/Gpx4<+> PMID:25922076
- Iqcn (IQ motif containing N): Iqcn<em1Cya>/Iqcn<em1Cya> PMID:36321563
- Kdm3b (KDM3B lysine (K)-specific demethylase 3B): Kdm3b<tm1Jxu>/Kdm3b<tm1Jxu> PMID:25892958
- Kif9 (kinesin family member 9): Kif9<em1Osb>/Kif9<em1Osb> PMID:32072696
- Lsm14b (LSM family member 14B): Lsm14b<tm1a(KOMP)Mbp>/Lsm14b<tm1a(KOMP)Mbp> PMID:37083226
- Lypd4 (Ly6/Plaur domain containing 4): Lypd4<em1Eyx>/Lypd4<em1Eyx> PMID:32040177
- Lztfl1 (leucine zipper transcription factor-like 1): Lztfl1<tm1e(KOMP)Wtsi>/Lztfl1<tm1e(KOMP)Wtsi> PMID:34023333
- Mirc33: Mirc33<em1Smoc>/Mirc33<em1Smoc> PMID:34135859
- Misfa (mitochondrial sheath formation associated): Misfa<em1Kei>/Misfa<em1Kei> PMID:35228556; Misfa<em2Kei>/Misfa<em2Kei> PMID:35228556; Misfa<em5Kei>/Misfa<em5Kei> PMID:35228556
- Mtmr14 (myotubularin related protein 14): Mtmr14<tm1Ckq>/Mtmr14<tm1Ckq> PMID:30412589
- Nicol1 (NELL2 interacting cell ontogeny regulator 1): Nicol1<em1Osb>/Nicol1<em1Osb> PMID:37095084
- Nlrp2 (NLR family, pyrin domain containing 2): Nlrp2<tm1a(KOMP)Wtsi>/Nlrp2<tm1a(KOMP)Wtsi> PMID:28317850
- Nos3 (nitric oxide synthase 3, endothelial cell): Nos3<tm1Unc>/Nos3<tm1Unc> PMID:18663015
- Or4m1 (olfactory receptor family 4 subfamily M member 1): Or4m1<em1Tshu>/Or4m1<em1Tshu> PMID:31798959
- Parp11 (poly (ADP-ribose) polymerase family, member 11): Parp11<tm1(KOMP)Vlcg>/Parp11<tm1(KOMP)Vlcg> PMID:25673562
- Pip5k1a (phosphatidylinositol-4-phosphate 5-kinase, type 1 alpha): Pip5k1a<tm1.1Tba>/Pip5k1a<tm1.1Tba> PMID:22321832
- Pip5k1b (phosphatidylinositol-4-phosphate 5-kinase, type 1 beta): Pip5k1b<tm1Tssk>/Pip5k1b<tm1Tssk> PMID:22321832
- Pla2g3 (phospholipase A2, group III): Pla2g3<tm1Murm>/Pla2g3<tm1Murm> PMID:20424323; Pla2g3<tm1Murm>/Pla2g3<+> PMID:20424323
- Pmis2 (PMIS2 transmembrane protein): Pmis2<tm1Osb>/Pmis2<tm1Osb> PMID:22621904
- Prss21 (serine protease 21): Prss21<tm1Anta>/Prss21<tm1Anta> PMID:19571264
- Prss55 (serine protease 55): Prss55<tm1Zgwg>/Prss55<tm1Zgwg> PMID:30032357; Prss55<em1Osb>/Prss55<em1Osb> PMID:32301961
- Sec23ip (Sec23 interacting protein): Sec23ip<tm1.1Katn>/Sec23ip<tm1.1Katn> PMID:21640725
- Septin12 (septin 12): Septin12<em1Lych>/Septin12<em1Lych> PMID:35547809
- Slc22a14 (solute carrier family 22 (organic cation transporter), member 14): Slc22a14<em1Fjw>/Slc22a14<em1Fjw> PMID:27811987
- Smap2 (small ArfGAP 2): Smap2<tm1Sata>/Smap2<tm1Sata> PMID:23864717
- Spaca4 (sperm acrosome associated 4): Spaca4<em1Pauli>/Spaca4<em2Pauli> PMID:34556579; Spaca4<tm1Osb>/Spaca4<tm1Osb> PMID:34556579
- Spata2 (spermatogenesis associated 2): Spata2<em1Jliu>/Spata2<em1Jliu> PMID:29025062
- Spata46 (spermatogenesis associated 46): Spata46<tm1Itl>/Spata46<tm1Itl> PMID:27488028
- Spem2 (SPEM family member 2): Spem2<em1Smoc>/Spem2<em1Smoc> PMID:38421455
- Spesp1 (sperm equatorial segment protein 1): Spesp1<tm1Osb>/Spesp1<tm1Osb> PMID:20375058; Spesp1<tm1Osb>/Spesp1<+> PMID:20375058
- Tex101 (testis expressed gene 101): Tex101<tm1Qzh>/Tex101<tm1Qzh> PMID:23969891
- Tex44 (testis expressed 44): Tex44<em1Sbbx>/Tex44<em1Sbbx> PMID:38750428
- Tmem95 (transmembrane protein 95): Tmem95<em1Nino>/Tmem95<em1Nino> PMID:34982145
- Tmprss12 (transmembrane (C-terminal) protease, serine 12): Tmprss12<em1Huizh>/Tmprss12<em1Huizh> PMID:35547804
- Trpv6 (transient receptor potential cation channel, subfamily V, member 6): Ephb6/Trpv6<tm1.1Mfre>/Ephb6/Trpv6<tm1.1Mfre> PMID:21540454
- Tsks (testis-specific serine kinase substrate): Tsks<em1Osb>/Tsks<em1Osb> PMID:36881620
- Ttll5 (tubulin tyrosine ligase-like family, member 5): Ttll5<tm1.1N>/Ttll5<tm1.1N> PMID:23558686
- Txnrd3 (thioredoxin reductase 3): Txnrd3<tm1Vgla>/Txnrd3<tm1Vgla> PMID:35753352
- Tysnd1 (trypsin domain containing 1): Tysnd1<tm1.1Arte>/Tysnd1<tm1.1Arte> PMID:23459139
- Vdac3 (voltage-dependent anion channel 3): Vdac3<em1Kei>/Vdac3<em1Kei> PMID:35228556
- Zdhhc19 (zinc finger, DHHC domain containing 19): Zdhhc19<em1Cya>/Zdhhc19<em1Cya> PMID:34445597
